Organism: Caenorhabditis elegans
Source: GTRD 18.06 (part 1 of 3)
Method: at least one ChIP-seq meta-cluster of the factor in the promoter, -1000 to +100 bp from the transcription start site

Bound genes (6901):
21ur-10044 21ur-10058 21ur-10079 21ur-10087 21ur-10121 21ur-10155 21ur-10205 21ur-10208 21ur-1023 21ur-10250 21ur-10270 21ur-10279 21ur-10291 21ur-10311 21ur-10338 21ur-10364 21ur-10402 21ur-1041 21ur-10426 21ur-10433 21ur-10444 21ur-10456 21ur-10477 21ur-10481 21ur-10510
21ur-10524 21ur-10547 21ur-1058 21ur-10581 21ur-10615 21ur-10648 21ur-10649 21ur-10665 21ur-10679 21ur-10699 21ur-10710 21ur-10776 21ur-10803 21ur-10811 21ur-10862 21ur-1087 21ur-10890 21ur-10901 21ur-10927 21ur-10941 21ur-11026 21ur-11063 21ur-11069 21ur-1113 21ur-11143
21ur-11152 21ur-11168 21ur-11261 21ur-11326 21ur-11355 21ur-11359 21ur-11363 21ur-11384 21ur-1139 21ur-11392 21ur-11395 21ur-11431 21ur-11432 21ur-11474 21ur-11499 21ur-11510 21ur-11529 21ur-11543 21ur-11559 21ur-11572 21ur-11585 21ur-11604 21ur-11631 21ur-11680 21ur-11705
21ur-11734 21ur-11836 21ur-11848 21ur-11900 21ur-11937 21ur-11966 21ur-11992 21ur-12032 21ur-12033 21ur-12080 21ur-12086 21ur-12090 21ur-12119 21ur-12120 21ur-12132 21ur-12200 21ur-12215 21ur-12264 21ur-12279 21ur-12294 21ur-12311 21ur-12345 21ur-12369 21ur-12378 21ur-12380
21ur-12386 21ur-12400 21ur-12454 21ur-12461 21ur-12468 21ur-12485 21ur-12496 21ur-12499 21ur-12501 21ur-126 21ur-1261 21ur-12668 21ur-12719 21ur-12729 21ur-12740 21ur-12748 21ur-12756 21ur-12759 21ur-12773 21ur-12798 21ur-12807 21ur-12815 21ur-1284 21ur-12859 21ur-12946
21ur-12952 21ur-12975 21ur-12992 21ur-12994 21ur-12998 21ur-13 21ur-13011 21ur-13014 21ur-13033 21ur-13046 21ur-13081 21ur-13138 21ur-13163 21ur-13186 21ur-13200 21ur-13201 21ur-13202 21ur-13227 21ur-13240 21ur-13241 21ur-13256 21ur-13268 21ur-1328 21ur-13301 21ur-13318
21ur-13331 21ur-13334 21ur-13356 21ur-13379 21ur-13385 21ur-13424 21ur-13429 21ur-13444 21ur-13449 21ur-13468 21ur-13524 21ur-13539 21ur-13550 21ur-13553 21ur-1357 21ur-13576 21ur-13577 21ur-1359 21ur-13612 21ur-13616 21ur-13651 21ur-13673 21ur-1368 21ur-13698 21ur-13723
21ur-13751 21ur-138 21ur-13802 21ur-13808 21ur-13817 21ur-1387 21ur-13946 21ur-13979 21ur-14023 21ur-14027 21ur-14033 21ur-14053 21ur-14085 21ur-14129 21ur-14135 21ur-1414 21ur-14191 21ur-14200 21ur-14207 21ur-14218 21ur-14251 21ur-14295 21ur-14307 21ur-14311 21ur-14312
21ur-14317 21ur-14318 21ur-14338 21ur-14378 21ur-14443 21ur-14482 21ur-14484 21ur-14492 21ur-14513 21ur-14516 21ur-14537 21ur-14546 21ur-14557 21ur-14590 21ur-14599 21ur-14611 21ur-14646 21ur-14672 21ur-14678 21ur-14704 21ur-14718 21ur-14724 21ur-14751 21ur-14753 21ur-14757
21ur-14776 21ur-14801 21ur-14804 21ur-14806 21ur-14855 21ur-14860 21ur-14903 21ur-14926 21ur-14930 21ur-14944 21ur-14949 21ur-14970 21ur-14978 21ur-14986 21ur-150 21ur-15008 21ur-15011 21ur-15024 21ur-15028 21ur-15060 21ur-15062 21ur-15064 21ur-15068 21ur-15099 21ur-15103
21ur-15151 21ur-15164 21ur-15186 21ur-15210 21ur-15255 21ur-15257 21ur-15283 21ur-15293 21ur-15302 21ur-15328 21ur-15388 21ur-15409 21ur-15414 21ur-15419 21ur-15421 21ur-15436 21ur-15445 21ur-15511 21ur-15513 21ur-15522 21ur-15544 21ur-15547 21ur-15549 21ur-15670 21ur-15674
21ur-1572 21ur-1596 21ur-1645 21ur-168 21ur-1681 21ur-1694 21ur-1784 21ur-1815 21ur-1844 21ur-1867 21ur-1880 21ur-1888 21ur-189 21ur-1890 21ur-1908 21ur-192 21ur-1984 21ur-2031 21ur-206 21ur-2061 21ur-2072 21ur-2177 21ur-2216 21ur-2237 21ur-2239
21ur-2272 21ur-2296 21ur-2298 21ur-2322 21ur-2361 21ur-2369 21ur-2376 21ur-2427 21ur-2459 21ur-2462 21ur-2469 21ur-2478 21ur-248 21ur-2485 21ur-2510 21ur-2513 21ur-2599 21ur-2635 21ur-2674 21ur-2722 21ur-2762 21ur-2764 21ur-2771 21ur-2786 21ur-2798
21ur-2834 21ur-2841 21ur-2874 21ur-2888 21ur-2893 21ur-2972 21ur-2987 21ur-3019 21ur-3030 21ur-3044 21ur-3045 21ur-3047 21ur-3065 21ur-3132 21ur-3147 21ur-3150 21ur-317 21ur-3191 21ur-321 21ur-3210 21ur-3285 21ur-3359 21ur-3369 21ur-3402 21ur-347
21ur-3479 21ur-3500 21ur-3510 21ur-3542 21ur-356 21ur-3625 21ur-3653 21ur-3685 21ur-3718 21ur-3722 21ur-3741 21ur-3758 21ur-3774 21ur-3785 21ur-3824 21ur-3835 21ur-3838 21ur-3901 21ur-3947 21ur-3962 21ur-3993 21ur-3995 21ur-404 21ur-409 21ur-4100
21ur-4109 21ur-4144 21ur-4180 21ur-4186 21ur-4225 21ur-4285 21ur-434 21ur-4340 21ur-436 21ur-4409 21ur-4440 21ur-4507 21ur-4521 21ur-4577 21ur-4612 21ur-4615 21ur-4616 21ur-4621 21ur-4709 21ur-4820 21ur-4843 21ur-4887 21ur-4913 21ur-4914 21ur-496
21ur-4977 21ur-5 21ur-5007 21ur-5026 21ur-5035 21ur-5044 21ur-5149 21ur-5152 21ur-5173 21ur-5218 21ur-5226 21ur-5229 21ur-5237 21ur-5253 21ur-5279 21ur-5333 21ur-5375 21ur-5389 21ur-5425 21ur-5470 21ur-5528 21ur-5535 21ur-5550 21ur-5587 21ur-5629
21ur-5631 21ur-5671 21ur-5714 21ur-573 21ur-5804 21ur-5825 21ur-5845 21ur-5867 21ur-5888 21ur-5956 21ur-5998 21ur-6072 21ur-6078 21ur-6081 21ur-6093 21ur-6138 21ur-6141 21ur-6144 21ur-6245 21ur-6253 21ur-6279 21ur-6346 21ur-6356 21ur-6358 21ur-6379
21ur-6404 21ur-6465 21ur-6472 21ur-6488 21ur-6489 21ur-6496 21ur-6499 21ur-6510 21ur-6515 21ur-6522 21ur-6581 21ur-6599 21ur-6602 21ur-6618 21ur-6650 21ur-6651 21ur-6657 21ur-6659 21ur-6681 21ur-6689 21ur-6692 21ur-6715 21ur-6721 21ur-673 21ur-6736
21ur-6742 21ur-6749 21ur-6828 21ur-6917 21ur-6957 21ur-7026 21ur-7094 21ur-7143 21ur-7157 21ur-7216 21ur-7233 21ur-7265 21ur-7280 21ur-7303 21ur-7304 21ur-7318 21ur-735 21ur-7402 21ur-7484 21ur-7490 21ur-7504 21ur-7536 21ur-7554 21ur-7600 21ur-7661
21ur-7680 21ur-7683 21ur-7684 21ur-7725 21ur-7749 21ur-7760 21ur-7761 21ur-7809 21ur-7810 21ur-7817 21ur-7825 21ur-7851 21ur-7860 21ur-7899 21ur-7907 21ur-7955 21ur-7991 21ur-8003 21ur-8015 21ur-8056 21ur-8058 21ur-8090 21ur-81 21ur-8108 21ur-8140
21ur-8177 21ur-8182 21ur-8200 21ur-8209 21ur-8256 21ur-8271 21ur-8297 21ur-8348 21ur-844 21ur-847 21ur-8477 21ur-8481 21ur-8491 21ur-8563 21ur-8573 21ur-8587 21ur-8602 21ur-863 21ur-8646 21ur-865 21ur-8660 21ur-8662 21ur-8713 21ur-8766 21ur-8796
21ur-8801 21ur-8802 21ur-8832 21ur-8835 21ur-8837 21ur-8844 21ur-8851 21ur-8870 21ur-8889 21ur-8899 21ur-8907 21ur-8908 21ur-8911 21ur-8961 21ur-8973 21ur-8976 21ur-9015 21ur-9016 21ur-9021 21ur-9063 21ur-9094 21ur-9107 21ur-9220 21ur-9245 21ur-926
21ur-9266 21ur-9275 21ur-9313 21ur-9319 21ur-934 21ur-936 21ur-941 21ur-944 21ur-9475 21ur-9533 21ur-9569 21ur-9601 21ur-9612 21ur-9614 21ur-9624 21ur-9628 21ur-9639 21ur-9650 21ur-9652 21ur-9673 21ur-9682 21ur-97 21ur-9730 21ur-9766 21ur-9818
21ur-982 21ur-984 21ur-9930 21ur-9943 21ur-9975 21ur-9987 aagr-1 aagr-2 aagr-3 aak-1 aak-2 aakb-2 aakg-1 aakg-2 aakg-4 aakg-5 aars-1 aars-2 aat-3 abce-1 abcf-2 abcf-3 abhd-11.2 abhd-12 abhd-3.2
abhd-5.1 abhd-5.2 abi-1 abl-1 abtm-1 abts-1 acaa-2 acbp-1 acbp-8 acdh-11 acdh-3 acdh-7 acdh-9 ace-2 acer-1 acin-1 acl-14 acl-2 acl-6 acl-7 acly-1 aco-2 acox-1.1 acox-3 acr-20
acs-12 acs-13 acs-14 acs-16 acs-17 acs-19 acs-2 acs-4 acs-7 act-1 act-2 act-4 act-5 acy-1 acy-3 ada-2 adbp-2 adh-1 adh-5 adm-2 adm-4 adr-1 aex-4 aex-5 aex-6
affl-2 afmd-1 afmd-2 agef-1 agl-1 agns-1 ags-3 agt-2 AH9.6 AH9.7 aha-1 ahcy-1 ahsa-1 aip-1 aipl-1 air-2 ajm-1 aka-1 akap-1 akap-17A akir-1 akt-2 aldo-2 alfa-1 alg-1
alg-5 algn-13 algn-14 algn-5 algn-6 alh-1 alh-10 alh-12 alh-13 alh-3 alh-5 alh-6 alh-8 alh-9 allo-1 alx-1 aly-2 ama-1 amph-1 amt-4 amx-1 amx-3 anc-1 ani-1 anmt-1
anr-20 anr-38 anr-43 anr-45 ant-1.1 ant-1.2 apa-2 apb-1 ape-1 apm-1 app-1 aps-1 aps-2 aps-3 apt-9 aqp-10 aqp-11 aqp-9 arf-1 arf-5 arf-6 argn-1 ari-1.1 ari-1.2 ari-1.4
ari-2 arid-1 arl-8 arle-14 arp-1 arp-11 arrd-18 arrd-19 arrd-20 arrd-21 arrd-22 arrd-6 arv-1 arx-2 arx-3 asah-1 asb-2 asd-1 asg-2 ash-2 asic-2 asm-1 asna-2 asp-1 asp-12
asp-9 atad-3 atat-2 atf-4 atf-6 atf-7 atfs-1 atg-13 atg-16.1 atg-16.2 atg-18 atg-2 atg-3 atg-4.1 atg-9 atgl-1 atgp-1 athp-1 atm-1 atn-1 atp-1 atp-2 atp-3 atp-4 atp-5
attf-2 attf-3 attf-5 atx-2 atx-3 azin-1 B0001.12 B0001.3 B0034.15 B0034.8 B0035.13 B0035.3 B0041.8 B0041.9 B0205.13 B0205.9 B0207.6 B0212.t1 B0213.23 B0228.1 B0228.6 B0228.7 B0228.t1 B0244.14 B0244.t1
B0244.t2 B0244.t3 B0250.15 B0250.18 B0250.19 B0250.4 B0250.5 B0261.8 B0272.3 B0280.21 B0280.22 B0302.5 B0303.4 B0303.7 B0310.10 B0334.12 B0336.12 B0344.3 B0344.5 B0344.t2 B0344.t3 B0348.10 B0350.t1 B0361.11 B0361.13
B0361.9 B0379.1 B0379.7 B0393.10 B0393.12 B0395.10 B0395.3 B0395.t1 B0403.12 B0410.3 B0410.4 B0412.6 B0412.7 B0416.7 B0432.10 B0457.6 B0491.11 B0491.6 B0491.t1 B0491.t2 B0495.12 B0495.18 B0495.21 B0495.5 B0495.9
B0507.13 B0507.2 B0507.3 B0511.12 B0511.17 B0513.4 B0523.6 B0524.6 B0546.4 B0564.2 baf-1 bag-1 bath-25 bath-36 bath-38 bath-39 bath-40 bath-42 bath-44 bath-46 bbln-1 bca-1 bca-2 bcat-1 bcc-1
bckd-1A bcl-7 bcmo-2 BE0003N10.5 bed-1 best-1 best-23 bet-2 bgal-2 bir-1 bir-2 bli-6 bltp-3B bmy-1 bop-1 bpnt-1 bra-1 brc-1 brc-2 bre-4 btb-21 btbd-10 btf-1 bud-31 bus-28
bus-6 C01A2.1 C01A2.4 C01B10.48 C01B10.49 C01B10.9 C01C4.3 C01C4.5 C01F1.8 C01F6.13 C01F6.15 C01G10.10 C01G10.7 C01G10.9 C01G12.12 C01G5.25 C02B10.72 C02B4.11 C02B4.3 C02B4.8 C02B4.t1 C02B4.t2 C02B8.6 C02C6.7 C02D4.10
C02D4.8 C02D4.t1 C02D5.2 C02D5.4 C02F12.t1 C02F4.10 C02F4.11 C02F4.9 C02F5.10 C02F5.12 C02F5.15 C03A3.1 C03A3.2 C03A3.7 C03A3.8 C03A3.t1 C03A7.13 C03B1.13 C03B1.16 C03B1.7 C03H12.1 C03H5.3 C03H5.5 C04A11.5 C04A11.7
C04A11.t1 C04A2.11 C04A2.13 C04A2.16 C04A2.t1 C04C11.8 C04E7.7 C04E7.t1 C04F12.16 C04F2.t1 C04G6.12 C04G6.2 C05B10.18 C05B10.19 C05C10.3 C05D11.13 C05D2.11 C05D2.13 C05D2.16 C05D9.9 C05E11.9 C05E4.16 C05G5.1 C05G6.t1 C06A1.9
C06A5.3 C06A6.14 C06A6.2 C06A6.4 C06B3.6 C06B3.7 C06B8.15 C06B8.7 C06B8.t3 C06E4.16 C06E4.20 C06E4.3 C06E4.4 C06E4.6 C06E4.t1 C06E7.2 C06E8.5 C06G1.11 C06G1.15 C06G1.t1 C06G1.t2 C06G1.t3 C06G1.t4 C07A12.11 C07A12.15
C07A12.18 C07A12.19 C07A12.9 C07A4.4 C07A9.14 C07A9.15 C07A9.9 C07B5.8 C07D8.6 C07E3.15 C07E3.9 C07H4.1 C07H6.2 C07H6.9 C08B11.13 C08B6.2 C08D8.3 C08D8.6 C08E8.12 C08E8.4 C08F1.8 C08F8.13 C08F8.2 C08F8.9 C08H9.16
C09B7.2 C09B7.7 C09B8.4 C09B9.80 C09B9.t1 C09D4.1 C09D8.13 C09E7.4 C09E7.7 C09G1.2 C09G5.7 C09H10.11 C09H10.13 C09H10.5 C10C5.3 C10C6.8 C10F3.15 C10G11.6 C10G8.9 C10G8.t1 C10H11.14 C11D2.3 C11D2.4 C11E4.8 C11E4.t1
C11H1.10 C11H1.5 C12C8.6 C12C8.8 C12C8.t1 C12C8.t6 C12D12.1 C12D8.25 C13B4.5 C13B4.t1 C13B9.2 C13C4.12 C13F10.1 C13F10.6 C13F10.7 C14A11.2 C14A11.5 C14A11.6 C14A11.9 C14B1.2 C14B1.3 C14B9.10 C14B9.11 C14B9.14 C14B9.15
C14B9.t1 C14B9.t2 C14C10.8 C14C11.4 C14F11.14 C14F11.26 C14F11.29 C14F11.31 C14F11.t1 C14F5.10 C14F5.11 C14F5.9 C15C6.3 C15C6.5 C15C6.t1 C15H11.11 C15H7.10 C15H7.6 C15H9.13 C15H9.9 C16A11.2 C16A3.11 C16A3.14 C16A3.6 C16B8.3
C16B8.4 C16B8.9 C16B8.t1 C16B8.t2 C16B8.t3 C16C10.4 C16C2.7 C16C2.8 C16C8.t1 C16C8.t2 C16D9.10 C16D9.11 C16D9.12 C16D9.13 C16D9.6 C16D9.t2 C16E9.23 C16H3.3 C16H3.6 C16H3.t1 C17C3.1 C17C3.22 C17C3.23 C17D12.15 C17D12.8
C17D12.t1 C17D12.t2 C17E4.10 C17E4.17 C17E4.20 C17F4.7 C17G1.12 C17G1.14 C17G1.9 C17G10.14 C17H11.2 C17H11.6 C17H11.7 C17H12.11 C17H12.2 C17H12.31 C17H12.32 C17H12.35 C17H12.37 C18A11.13 C18A11.t1 C18A11.t2 C18A3.12 C18A3.14 C18A3.24
C18B10.6 C18B12.4 C18B12.9 C18B2.4 C18B2.5 C18B2.8 C18C4.17 C18D11.3 C18D4.8 C18D4.t1 C18E9.5 C18F10.7 C18H7.11 C18H7.16 C18H7.7 C18H9.5 C23G10.11 C23G10.7 C23H4.11 C24A3.13 C24F3.2 C24F3.7 C24G6.10 C24G6.12 C24G6.8
C24H10.2 C24H11.13 C24H11.2 C24H11.t1 C24H12.4 C25A1.15 C25A1.16 C25A11.2 C25A11.8 C25F6.1 C25F6.12 C25F6.15 C25F6.23 C25F6.6 C25F6.t3 C25F6.t4 C25F9.14 C25G4.16 C25G4.8 C26B2.12 C26B2.7 C26B9.1 C26B9.2 C26B9.5 C26B9.9
C26C6.12 C26D10.3 C26D10.4 C26E6.13 C26E6.14 C26E6.15 C26E6.16 C26F1.1 C26F1.13 C26F1.14 C26F1.3 C26G2.7 C26G2.t1 C27A12.12 C27A12.t1 C27A2.10 C27A2.t1 C27A7.5 C27B7.6 C27B7.7 C27C12.1 C27C12.4 C27D6.14 C27D8.3 C27F2.10
C27F2.9 C27H5.9 C27H6.5 C28A5.7 C28D4.10 C28G1.10 C28G1.2 C28G1.8 C28G1.9 C28G1.t1 C28G1.t2 C28G1.t3 C28G1.t4 C28G1.t5 C28H8.2 C29A12.1 C29E4.12 C29E6.9 C29F3.7 C29F7.2 C29F7.3 C29F7.t2 C29F7.t3 C29G2.2 C29H12.2
C30B5.2 C30C11.13 C30C11.14 C30E1.9 C30E1.t1 C30F12.2 C30F12.4 C30G12.9 C30G4.4 C31C9.7 C31E10.5 C31E10.6 C31H2.13 C31H2.6 C31H5.4 C32A3.5 C32B5.15 C32D5.11 C32D5.8 C32E12.4 C32F10.4 C32F10.8 C33A11.2 C33A12.19 C33A12.3
C33A12.4 C33B4.4 C33C12.1 C33G3.12 C33G3.4 C33G3.t2 C34B4.2 C34B7.1 C34C12.2 C34C12.8 C34D1.4 C34D10.1 C34E10.10 C34E11.20 C34E11.9 C34F11.10 C34F6.9 C34G6.13 C35A11.2 C35A11.4 C35A5.6 C35B1.2 C35B1.5 C35B8.3 C35B8.6
C35C5.10 C35C5.13 C35C5.20 C35C5.8 C35C5.9 C35D6.6 C35D6.7 C35E7.4 C35E7.6 C35E7.t1 C36A4.12 C36B1.16 C36B7.6 C36E6.2 C36E8.11 C37A2.8 C37A2.t1 C37A5.3 C37C3.16 C37C3.2 C37C3.9 C37H5.13 C37H5.15 C37H5.16 C37H5.5
C38C6.9 C38C6.t1 C39B5.2 C39D10.1 C39D10.14 C39D10.17 C39D10.t1 C39D10.t2 C39E6.12 C39E9.12 C39E9.17 C39E9.8 C39F7.5 C39F7.7 C40H1.11 C40H1.7 C40H1.8 C40H5.13 C40H5.t1 C41C4.11 C41C4.14 C41C4.9 C41D11.3 C41G11.18 C41G11.20
C42D4.13 C42D4.17 C42D4.18 C42D8.13 C42D8.14 C42D8.t1 C43G2.25 C43G2.26 C43G2.30 C43G2.t1 C44B7.11 C44B7.15 C44B7.t1 C44C10.11 C44C11.t2 C44E12.1 C45B11.8 C45B11.9 C45E1.5 C45E1.6 C45E1.9 C45G9.11 C45G9.2 C46C11.5 C46C2.12
C46C2.2 C46C2.8 C46F11.4 C47D12.2 C47E8.4 C47G2.3 C47G2.4 C47G2.6 C48C5.6 C48C5.t1 C48C5.t2 C48C5.t4 C48D1.1 C48E7.6 C48G7.4 C49A1.10 C49A9.10 C49A9.6 C49C3.15 C49F5.11 C49F5.12 C49F5.9 C49F8.10 C49F8.5 C49F8.9
C49G7.10 C49H3.14 C49H3.15 C49H3.3 C50B6.3 C50B6.9 C50B8.4 C50B8.7 C50D2.1 C50E3.5 C50F4.1 C50F4.15 C50F4.9 C51E3.10 C51E3.12 C51F7.3 C51F7.4 C52B11.5 C52B9.16 C52B9.4 C52E12.t2 C52E12.t3 C52E2.2 C52E2.4 C52E2.5
C52E4.17 C52E4.7 C52E4.8 C52G5.t1 C53B4.3 C53B7.8 C53C7.5 C53C7.6 C53C7.t1 C53C7.t2 C53C7.t3 C53D6.11 C53D6.19 C53D6.20 C53D6.21 C53D6.6 C53H9.2 C53H9.3 C54C6.8 C54C6.9 C54D2.14 C54D2.9 C54E10.6 C54E4.10 C54E4.12
C54E4.5 C54G10.1 C54G10.5 C54G4.16 C54G4.7 C54G7.11 C54G7.16 C54H2.10 C55A6.1 C55A6.10 C55A6.12 C55B6.1 C55B6.6 C56A3.4 C56A3.5 C56C10.15 C56E10.3 C56E6.11 C56G2.18 C56G2.21 C56G7.4 C56G7.t1 cab-1 cacn-1 cal-1
calf-1 calm-1 calu-1 calu-2 cap-1 cap-2 cas-1 cash-1 casy-1 catp-1 catp-6 catp-7 cav-1 cav-2 cbp-1 cbp-2 cbp-3 cbpl-1 CC8.2 ccar-1 ccch-1 ccch-3 cccp-1 ccdc-12 ccdc-47
ccf-1 cchl-1 ccnk-1 ccr-4 cct-1 cct-5 cct-6 cct-7 cct-8 ccz-1 CD4.14 CD4.17 CD4.18 CD4.19 cdap-2 cdc-14 cdc-48.1 cdc-6 cdd-1 cdf-2 cdgs-1 cdk-11.1 cdk-11.2 cdk-12 cdk-2
cdk-4 cdk-5 cdk-7 cdk-9 cdkr-3 cdl-1 cdo-1 cdt-2 cebp-1 cebp-2 cec-10 cec-5 ced-1 ced-12 ced-5 ced-6 ced-7 ceeh-1 ceh-100 ceh-2 ceh-20 ceh-37 ceh-38 ceh-39 ceh-79
ceh-99 cel-1 cept-1 cept-2 cert-1 cest-1.2 cest-24 cest-33 cest-4 cest-5.1 cey-1 cey-4 cfim-1 cfim-2 cgh-1 cgp-1 chaf-2 chat-1 chc-1 chch-3 chd-1 chd-3 chd-7 chil-13 chk-1
chmp-7 chp-1 chpf-1 chst-1 cht-6 chup-1 ciao-1 cic-1 cids-2 cisd-1 cit-1.1 cit-1.2 citk-1 citk-2 cka-1 cka-2 ckb-4 cki-1 ckk-1 cku-80 cla-1 clc-14 clc-2 clc-9 clec-104
clec-115 clec-126 clec-146 clec-150 clec-186 clec-218 clec-53 clec-57 clec-72 clec-89 clh-1 clh-5 clic-1 clik-1 clip-1 cln-3.3 clp-4 clpp-1 cls-2 clsp-1 clu-1 cmk-1 cmtr-1 cmtr-2 cnb-1
cnc-3 cnc-4 cnk-1 cnnm-2 cnnm-3 cnp-3 cnt-1 cnt-2 cnx-1 coa-3 coa-7 coel-1 cogc-2 cogc-4 coh-1 col-111 col-144 col-147 col-185 col-2 col-38 col-39 col-63 col-72 col-8
comt-2 comt-3 copa-1 copb-2 copd-1 copg-1 copz-1 coq-3 cor-1 cox-10 cox-14 cox-4 cox-5A cox-5B cox-6A cox-6B cox-6C cox-7C cpf-1 cpf-2 cpi-1 cpi-2 cpl-1 cpn-3 cpna-3
cpna-5 cpr-1 cpr-3 cpr-4 cpr-6 cpr-9 cpsf-1 cpt-2 cpt-4 cpz-1 cpz-2 cra-1 crb-3 crh-1 crh-2 cri-2 crml-1 crn-1 crn-7 crp-1 crt-1 csb-1 csc-1 csnk-1 cTel55X.1
ctf-4 ctf-8 cth-1 cth-2 ctnb-1 cts-1 ctsa-1.2 cua-1 cul-1 cul-2 cul-3 cul-4 cup-14 cup-15 cup-16 cup-2 cup-5 cutl-23 cwc-15 cwf-19L1 cwf-19L2 cyb-1 cyc-1 cyc-2.1 cyd-1
cye-1 cyk-1 cyk-3 cyk-4 cyl-1 cyld-1 cyn-1 cyn-10 cyn-11 cyn-2 cyn-3 cyn-4 cyn-5 cyn-6 cyn-7 cyn-8 cyp-13A1 cyp-13A2 cyp-13A5 cyp-13A8 cyp-14A4 cyp-25A2 cyp-29A2 cyp-29A4 cyp-32A1
cyp-32B1 cyp-33C4 cyp-33C6 cyp-33C7 cyp-33C8 cyp-33C9 cyp-33E3 cyp-34A8 cyp-34A9 cyp-35A2 cyp-37A1 cyp-37B1 cytb-5.1 czw-1 D1005.10 D1005.2 D1005.4 D1007.15 D1007.20 D1007.22 D1009.7 D1009.t1 D1009.t2 D1014.4 D1022.4
D1037.1 D1046.10 D1046.11 D1046.15 D1046.16 D1046.2 D1046.6 D1046.t1 D1053.2 D1053.5 D1054.18 D1054.23 D1073.2 D1086.3 D1086.8 D2005.4 D2007.1 D2013.11 D2021.4 D2021.5 D2021.6 D2023.1 D2023.12 D2023.16 D2024.15
D2024.4 D2030.2 D2089.8 D2092.13 D2096.14 dab-1 dad-1 daf-1 daf-10 daf-15 daf-16 daf-19 daf-22 daf-3 daf-4 dagl-2 dao-4 dao-5 dap-1 dbd-10 dbn-1 dbt-1 dcaf-1 dcap-1 dcap-2
dcar-1 dcn-1 dcp-66 dcs-1 dct-11 dct-16 ddi-1 ddo-2 ddp-1 ddx-15 ddx-17 ddx-23 ddx-46 decr-1.1 del-5 denn-4 dgat-2 dgk-2 DH11.2 dhcr-7 dhhc-1 dhhc-10 dhhc-14 dhhc-4 dhhc-7
dhhc-9 dhp-1 dhrs-4 dhs-1 dhs-13 dhs-18 dhs-2 dhs-21 dhs-25 dhs-28 dhs-30 dhs-6 dhs-8 dhs-9 dib-1 did-2 dif-1 din-1 disl-2 dkc-1 DL2.2 dlc-1 dld-1 dlgr-1 dli-1
dlk-1 dmd-6 dna-2 dnbp-1 dnc-2 dnj-10 dnj-11 dnj-12 dnj-13 dnj-14 dnj-16 dnj-19 dnj-22 dnj-23 dnj-25 dnj-28 dnj-29 dnj-5 dnj-9 dnpp-1 dnsn-1 dock-11 dot-1.1 dpf-3 dpff-1
dph-2 dph-3 dpl-1 dpm-3 dpsm-1 dpy-10 dpy-22 dpy-23 dpy-27 dpy-30 dpy-7 dpy-8 dpyd-1 drap-1 drh-2 drn-1 drp-1 drr-1 drr-2 dscc-1 dsh-2 dus-2 duxl-1 dvc-1 dxbp-1
DY3.11 DY3.12 DY3.8 dyb-1 dyf-1 dyf-2 dyf-3 dyn-1 E01A2.9 E01B7.2 E01G4.3 E01G4.7 E01G6.5 E01H11.t1 E02C12.12 E02C12.8 E02D9.1 E02H1.1 E03A3.10 E03E2.t1 E03H4.8 E03H4.9 E04F6.6 E04F6.8 eaf-1
eak-7 ears-2 eas-1 eat-16 eat-17 ech-2 ech-5 ech-6 ecps-1 ect-2 edc-4 eea-1 EEED8.2 eef-1A.1 eef-1A.2 eef-1B.1 eef-1B.2 eef-1G eef-2 eel-1 eelo-1 eelo-2 efhd-1 efk-1 efl-1
efr-3 eftu-2 EGAP1.1 EGAP1.4 EGAP9.4 egg-5 egl-10 egl-21 egl-27 egl-3 egl-30 egl-4 egl-43 egl-44 egl-45 egl-9 egli-1 ego-2 eif-1 eif-1.A eif-2A eif-2Balpha eif-2Bbeta eif-2Bdelta eif-2Bepsilon
eif-2beta eif-2Bgamma eif-3.B eif-3.C eif-3.D eif-3.E eif-3.G eif-3.H eif-3.I eif-3.J eif-4A3 eif-6 ekl-1 ekl-4 ekl-5 ekl-6 elb-1 elks-1 ell-1 elmd-1 elo-5 elof-1 elt-2 elt-6 emb-1
emb-4 emb-5 emc-6 emr-1 endu-2 enee-1 enol-1 enpl-1 enri-1 ent-2 ent-6 enu-3.1 eor-1 eor-2 epc-1 epg-4 epg-5 epg-6 epg-7 epg-8 epic-1 epn-1 ept-1 erd-2.2 erfa-1
erfa-3 ergi-3 erh-1 eri-5 erp-44.1 ess-2 etr-1 ets-4 evl-14 evl-18 exc-13 exc-15 exo-1 exoc-7 exoc-8 exos-2 exos-3 exos-4.1 exos-7 exos-8 exos-9 F01D4.5 F01D5.12 F01D5.14 F01E11.12
F01G12.15 F01G12.t1 F01G4.4 F01G4.6 F02C12.3 F02D10.11 F02D10.12 F02D10.14 F02D10.t2 F02E11.7 F02E11.t1 F02E8.11 F02E8.12 F02E8.4 F02E8.7 F02E9.1 F02E9.3 F02E9.5 F02G3.2 F02G3.3 F02G3.4 F02H6.72 F02H6.t1 F07A11.15 F07A11.5
F07A11.9 F07C3.14 F07E5.5 F07F6.8 F07H5.4 F07H5.5 F08A7.1 F08B12.4 F08B12.7 F08B6.1 F08B6.6 F08C6.5 F08D12.12 F08F3.12 F08F3.4 F08F3.8 F08F8.10 F08G12.3 F08G2.10 F08G2.11 F08G2.13 F08G2.4 F08G2.5 F08G5.14 F08G5.17
F08G5.18 F08G5.3 F08G5.t1 F08G5.t2 F08G5.t3 F08H9.11 F09A5.11 F09A5.3 F09B12.5 F09B9.7 F09B9.8 F09B9.t1 F09C3.8 F09C6.16 F09C8.1 F09C8.2 F09E10.10 F09E10.14 F09E5.11 F09E5.18 F09E5.22 F09E5.3 F09E5.9 F09F7.5 F09F7.6
F09G2.14 F09G2.2 F09G8.7 F10C1.16 F10C1.17 F10C1.18 F10C1.t1 F10C1.t2 F10D2.13 F10D7.5 F10E7.12 F10E7.5 F10E9.11 F10E9.12 F10E9.13 F10E9.16 F10E9.23 F10E9.4 F10E9.5 F10E9.7 F10F2.12 F10G7.10 F10G7.5 F10G7.9 F10G8.11

Factor: Q86MJ3
